Gene set: Paralytic ileus
Species: Homo sapiens
Database: Enrichr library PheWeb 2019
Set type: genes mapped to variants associated with a trait
Resource: http://pheweb.sph.umich.edu/

Genes (21):
- TCF20 (transcription factor 20)
- THOC5 (THO complex subunit 5)
- CORO7-PAM16 (CORO7-PAM16 readthrough)
- ARHGEF10 (Rho guanine nucleotide exchange factor 10)
- ETNK1 (ethanolamine kinase 1)
- ROBO2 (roundabout guidance receptor 2)
- AUTS2 (activator of transcription and developmental regulator AUTS2)
- CORO7 (coronin 7)
- MTHFD1 (methylenetetrahydrofolate dehydrogenase, cyclohydrolase and formyltetrahydrofolate synthetase 1)
- REEP3 (receptor accessory protein 3)
- NAV2 (neuron navigator 2)
- DPP6 (dipeptidyl peptidase like 6)
- PSMD12 (proteasome 26S subunit, non-ATPase 12)
- LINC02871 (long independently transcribed non-coding RNA 2871)
- ARMC8 (armadillo repeat containing 8)
- TTN (titin)
- SLC39A11 (solute carrier family 39 member 11)
- SUGCT (succinyl-CoA:glutarate-CoA transferase)
- ADRA2C (adrenoceptor alpha 2C)
- CAND1 (cullin associated and neddylation dissociated 1)
- NCOR2 (nuclear receptor corepressor 2)
